# Ssb (small RNA binding exonuclease protection factor La)

Organism: Mus musculus
Source: TFLink, small- and large-scale evidence

Targets (1):
- Lamb1 (laminin B1)
